Organism: Schizosaccharomyces pombe
Source: PomBase single-locus phenotype annotations

Genes whose perturbation gives this phenotype (3):
- trm7 (tRNA 2'-O-ribose methyltransferase): trm7+ (wild_type, Knockdown, cell growth assay) PMID:25404562
- trm732 (tRNA methylation protein): trm732delta (deletion, cell growth assay) PMID:25404562
- trm734 (protein Trm734): trm734delta (deletion, cell growth assay) PMID:25404562

Phenotype: abolished tRNA cytosine 2'-O-methylation
A cellular process phenotype observed in the vegetative growth phase of the life cycle in which the posttranscriptional methylation of a cytosine residue in a tRNA molecule to form 2'-O-methylcytidine does not occur.
Identifier: FYPO:0007021
Synonyms: abolished tRNA 2'-O-methylcytidine formation; abolished tRNA Cm formation; abolished tRNA cytosine 2'-O-methylation during vegetative growth
Parent terms: is a abnormal tRNA methylation
